ZNF608 (zinc finger protein 608)
Homo sapiens, ChEA3 tissue library, other lower GI

Content: genes co-expressed with the factor in samples of this tissue

Co-expressed genes (300):
BRINP3, ASXL3, MYCN, SCN3A, GNG2, KHDRBS2, CLVS2, SCG3, CERS6, CXXC4, TLN2, C1QTNF3-AMACR, LRRC8B, FAM184A, ZNF154, HHIP, CDH1, TTN, FRMD5, CHL1, ACVR2A, ANO5, H2BC14, FOXL1, LRRC7,
RSU1P3, TTC6, NBPF1, PHB1P12, NEFL, RP11-18B3.2, DYRK2, FER1L6, TBC1D14, HAPSTR1, EFR3B, MLEC, KCTD16, H2BC17, GPR63, ZNF518A, GCOM1, PARG, CDH9, FUT4, ZFY, MALRD1, PRKG1, FOXN3, MYB,
AC240274.1, OVOL1, CTXND1, CASP8AP2, HMGN2P30, CAPN3, PTPRK, COL19A1, SCN9A, NFATC3, DGAT2, TIAM2, H2BC21, RP1-152L7.5, SMAD1, ZNF536, DIP2C-AS1, CTD-2116N17.1, RP11-641C17.3, AC092835.2, TULP4, IRF2BP2, YTHDF3, MGAT2, BMS1P1,
XKR7, ENPP7P8, FAM91A1, KRT18P31, TAS2R12P, FSTL5, PARGP1, CDX1, ZNF101P2, ATXN7L3B, CH17-472G23.4, DNMBP, H2BC10, NT5DC1, SMG1P6, NUTM2D, CHRNB2, ZNF512, NBPF3, GNRHR, MCTP2, CALM1, REP15, LRRC37A15P, RP11-146B14.1,
NUDT3, BMS1P2, CTC-527H23.1, RAB27B, TCP10L3, NPNT, PRIM2, H3C1, SPECC1L-ADORA2A, PVALEF, GLYATL1P1, NKX2-2, BMS1, COCH, KDM4A, ADRB3, CSNK2A1, ZRANB1, BRI3BP, GPN1, ZBTB45P2, AC002429.5, H3C7, LMO7, UHRF2P1,
NPY2R, DLGAP2, SNRK, FOXD3, RP11-1280N14.3, RP11-119D9.4, NPM1P43, ZNF839P1, EPB41, PTPRQ, USP10, CSNK1G1, ZNF267, GALNT7, CPT2, RPSAP41, RP11-903H12.5, DCP1A, KRT18P63, SNX18P9, AF131215.1, RP11-453E17.3, TUBGCP3, NT5C1B, RBBP4P1,
LDHAL6B, MYOT, PDXDC1, RP11-15B24.5, NPM1P19, CACNA1S, TMEM200C, KCNN2, RPL23AP14, FOXC2, GREP1, CLUHP3, ENPP7P10, RP11-50E11.2, ENPP7P4, PDZK1, RTL1, CDR1, RP11-495P10.10, UBE2L2, H2BC12, LCOR, SEMA6A, CD101, HNRNPA1P17,
C3orf85, CD99P1, ENPP7P2, H2BC18, ARHGAP11B, CPSF1P1, KDM4E, SCAMP1, RBBP4P2, BMS1P17, PHB1P8, RP11-295P9.13, ISL2, ACKR5, MALL, SIGLEC16, GHRL, MAL2, SEC16B, KCNIP2, TMEM238L, DGKG, RP11-206L10.8, RNF103, PDPK1,
AC068279.3, RP11-815J4.6, SLC44A3-AS1, MYCL, RP11-23J9.7, RP5-875O13.7, ZBTB45P1, CADM3, ZNF705EP, ANKRD18CP, RPL23AP30, RP13-726E6.2, PPP1R2, ZNF550, OR8T1P, RP11-834C11.7, TMC3, RP11-144C15.1, NBPF7P, RNY4P13, NUTM2A, MEF2C, STRIP1, HMGN2P28, ENPP7P14,
MRPS31P5, CALR4P, RP11-98J23.2, CDK5R2, PNOC, UBE2L4, AF011889.5, RP11-106J23.1, MRPS6P2, CTC-250P20.2, SMURF2P1, RP11-848G14.2, KCNJ10, ZNF410, PRSS51, CTB-20D2.1, TRABD2B, RP11-83J16.3, MGAM2, OVOS2P, SMIM35, CTXN2, DEFB109A, BPHL, OR56B4,
HNRNPA1P62, NLRP3P1, MAPKBP1, RP11-550I24.3, RPL30P2, RRN3P2, STK4, CCDC196, RP11-481L19.2, CRYZP2, OR5BK1P, OR52H2P, SUGT1P1, ACTN3, RP11-726G1.1, FIGNL2, RP11-576N17.3, AP1B1P1, RP11-128B16.5, AL365273.1, FMO2, RP3-354N19.3, PGBD4P3, API5P2, FBP2,
ZNF831, HNRNPA1P7, MYH2, CHRM1, AP002884.2, PTMAP4, DEFB109B, RPL23AP81, IMPA1P1, RP11-403F21.4, DEFB109D, RP11-403I13.4, RP4-777O23.3, RP11-611O2.3, RP11-481L19.3, ZBTB32, RP5-1059H15.1, TSPEAR, PKD1L3, RP11-572F4.1, RP11-167N24.3, RP11-303G3.6, SPTLC1P1, PCBP2, HNRNPA1P34
